microRNA set: GO0048148 behavioral response to cocaine
Species: Mus musculus
Database: miEAA, miRWalk GO mature

microRNAs (9):
mmu-miR-26a-5p mmu-miR-30e-5p mmu-miR-324-3p mmu-miR-24-3p mmu-miR-301b-3p mmu-miR-19b-3p mmu-let-7b-5p mmu-miR-124-3p mmu-let-7d-5p
